# isomerase activity

Organism: Bos taurus
Source: Gene Ontology annotations
Aspect: molecular function
Further genes annotated only to more specific terms: 329
Evidence codes: IEA electronic annotation

Catalysis of the geometric or structural changes within one molecule. Isomerase is the systematic name for any enzyme of EC class 5.

Genes annotated directly: enables, IEA (33):
- A0A3Q1LJJ1
- A0ABI0NKM5
- A0ABI0NMT7
- AIP (aryl hydrocarbon receptor interacting protein)
- CWC27 (CWC27 spliceosome associated cyclophilin)
- ECH1 (enoyl-CoA hydratase 1)
- F1MNW5
- FKBP11 (FKBP prolyl isomerase 11)
- FKBP14 (FKBP prolyl isomerase 14)
- FKBP15 (FKBP prolyl isomerase family member 15)
- FKBP3 (FKBP prolyl isomerase 3)
- FKBP4 (FKBP prolyl isomerase 4)
- FKBP5 (FKBP prolyl isomerase 5)
- FKBP6 (FKBP prolyl isomerase family member 6 (inactive))
- FKBP7 (FKBP prolyl isomerase 7)
- FKBP8 (FKBP prolyl isomerase 8)
- FUOM (fucose mutarotase)
- GALM (galactose mutarotase)
- GPI (glucose-6-phosphate isomerase)
- LOC112445968 (peptidyl-prolyl cis-trans isomerase FKBP1A-like)
- LOC526524 (FK506 binding protein 1A, 12kDa-like)
- LOC613401 (peptidylprolyl isomerase A (cyclophilin A)-like)
- LOC786614 (peptidyl-prolyl cis-trans isomerase A-like)
- MMUT (methylmalonyl-CoA mutase)
- NKTR (natural killer cell triggering receptor)
- PPIE (peptidylprolyl isomerase E)
- PPIG (peptidylprolyl isomerase G)
- PPIL2 (peptidylprolyl isomerase like 2)
- PPIL3 (peptidylprolyl isomerase like 3)
- PPIL4 (peptidylprolyl isomerase like 4)
- RANBP2 (RAN binding protein 2)
- RENBP (renin binding protein)
- RPE65 (retinoid isomerohydrolase RPE65)

Identifier: GO:0016853
Parent terms: is a catalytic activity
Child terms with annotated genes: racemase and epimerase activity (15); cis-trans isomerase activity (47); intramolecular oxidoreductase activity (44); intramolecular transferase activity (31); intramolecular lyase activity (1); peroxynitrite isomerase activity (1); macromolecular conformation isomerase activity (224)
